cell-transformation-neoplastic
Homo sapiens, Harmonizome dataset Phosphosite Textmining Biological Term Annotations

Set type: biological term
Association: protein-biological term associations by occurrence of biological term in abstracts of publications describing phosphosite on protein
Measurement: association by text-mining

Genes (197):
ABL1, ACLY, AICDA, AKAP12, AKT1, AKT1S1, ALK, AQP5, AR, ARHGEF7, ATF1, ATF2, ATM, AURKA, BAD, BCAR1, BCL2, BCL3, BCR, BECN1, BID, BLK, BMX, BRAF, BRCA1,
BUB1B, CASP9, CAV1, CBL, CCDC50, CCND1, CCNE1, CDC25C, CDCA5, CDCA7, CDK1, CDK2, CDKN1A, CDKN1B, CDKN1C, CDKN2A, CEBPB, CFL1, CHEK1, CHEK2, CHUK, COPS6, CREB1, CRK, CTNNB1,
CTTN, CUEDC2, CXCR4, CYLD, DBNL, DOK1, DUSP1, DUSP4, DYNLL1, E2F1, ECT2, EGFR, EIF2S1, EIF3H, EIF4B, EIF4E, EIF4EBP1, EIF6, ELF3, ELK1, EPOR, ERBB2, ESR1, EZH2, EZR,
FBXO4, FHIT, FLT3, FLT4, FOS, FOXA2, FOXO1, FOXO3, FYN, GJA1, GSK3A, GSK3B, H2AX, H2BC3, H3-3B, H3C1, H3C2, HCK, IGF1R, IKBKB, IRF3, ITGB1, ITGB4, JAK2, JUN,
JUNB, KDR, KIT, KRT8, LCK, MAFA, MAK, MAP2K1, MAP2K4, MAPK1, MAPK14, MAPK3, MAPK8, MAPK9, MAPKAPK5, MCL1, MDM2, MET, MKNK1, MPL, MRTFA, MST1R, MTOR, MYC, NBN,
NCOR1, NEK6, NFATC4, NFKB2, NFKBIA, NTRK1, PAG1, PAK1, PAK2, PAK4, PDGFRB, PHGDH, PIN1, PLD2, PLK4, PPARG, PRKCA, PRKCD, PRKCZ, PRKD1, PRLR, PTEN, PTK2, PTPN3, PXN,
RACGAP1, RAD17, RAF1, RALA, RARA, RB1, RCHY1, RELA, RET, RICTOR, RPA2, RPS6, RPS6KA1, RPS6KA3, RPS6KA5, RPS6KB1, RXRA, S100A11, SDC2, SGK1, SH3GL1, SHC1, SLK, SMAD1, SMAD2,
SMAD3, SMAD5, SMAD9, SPHK1, SQSTM1, SRC, SSB, STAT1, STAT3, STAT5A, STAT5B, STYK1, TBX2, TOB1, TP53, TP73, TSC2, USP28, VAV1, WDR77, WWOX, YAP1
